# GOBP_DENSE_CORE_GRANULE_BIOGENESIS

Organism: Mus musculus
Source: MSigDB 2026.2.Mm, GO biological process

dense core granule biogenesis

Members (5):
Chga, Hid1, Prkca, Rest, Serpine2

Exact source: GO:0061110
